Disease: schizotypal personality disorder
Species: Rattus norvegicus
Database: Alliance of Genome Resources disease annotations
Description: A personality disorder that involves a need for social isolation, anxiety in social situations, odd behavior and thinking, and often unconventional beliefs.
Identifier: DOID:10646
Synonyms: Borderline Schizophrenia; Incipient Schizophrenia; Incipient Schizophrenias; Latent Schizophrenia; Latent Schizophrenias; Pseudoneurotic Schizophrenia
Parent terms: is a personality disorder
Evidence codes: IEA electronic annotation

Associated genes (1):
- Ager (advanced glycosylation end product-specific receptor): implicated via orthology, IEA based on AGER (Hsa)
